mitochondrion
Candida dubliniensis CD36, Gene Ontology annotations

A semiautonomous, self replicating organelle that occurs in varying numbers, shapes, and sizes in the cytoplasm of virtually all eukaryotic cells. It is notably the site of tissue respiration.

Identifier: GO:0005739
Synonyms: mitochondria
Parent terms: is a intracellular membrane-bounded organelle; part of cytoplasm
Child terms with annotated genes: mitochondrial envelope (21); mitochondrial matrix (6); mitochondrial protein-containing complex (3)
Aspect: cellular component
Evidence codes: IEA electronic annotation

Genes annotated directly: located in, IEA (43):
ACO1 ACO2 ARG3 ARG5,6 ATM1 CD36_02760 CD36_04110 CD36_04900 CD36_04920 CD36_04930 CD36_07110 CD36_11520 CD36_15100 CD36_16910 CD36_21830 CD36_34805 CD36_35245 CD36_50310 CD36_51040 CD36_53280 CD36_60150 CD36_60860 CD36_64885 CD36_72690 COQ4
COQ5 COQ6 CYC3 CYT2 DNM1 GLR1 ISA2 LYS4 MDL1 MMD1 PET100 PET127 PSD1 RPO41 SOD3 SSC1 SUV3 URA1

Further genes annotated to more specific terms (26):
- BAT21 (branched-chain-amino-acid transaminase)
- CD36_01370 (uncharacterized protein)
- CD36_03670 (succinate dehydrogenase membrane anchor subunit)
- CD36_11050 (uncharacterized protein)
- CD36_18210 (uncharacterized protein)
- CD36_20650 (uncharacterized protein)
- CD36_32950 (mitochondrial 54S ribosomal protein uL29m)
- CD36_33000 (uncharacterized protein)
- CD36_34200 (mitochondrial pyruvate carrier)
- CD36_35300 (uncharacterized protein)
- CD36_35410 (4-hydroxybenzoate octaprenyltransferase)
- CD36_35526 (uncharacterized protein)
- CD36_43490 (uncharacterized protein)
- CD36_51890 (protoheme IX farnesyltransferase)
- CD36_61650 (DNA-directed DNA polymerase gamma)
- CD36_82240 (uncharacterized protein)
- HOG1 (mitogen-activated protein kinase)
- HSP60 (chaperone ATPase)
- IFM1 (translation initiation factor 2)
- MGM101 (Mgm101p)
- MSS51 (Mss51p)
- PEL1 (CDP-diacylglycerol--glycerol-3-phosphate 3-phosphatidyltransferase)
- PRP13 (Prp13p)
- RIP1 (ubiquinol--cytochrome-c reductase catalytic subunit)
- SDH4 (Sdh4p)
- TOM40 (Tom40p)
